Compound: chloroxine
Species: Homo sapiens
Database: DSigDB
Evidence: approved drug, PubChem bioassay activity

Targets (31):
- AHR (aryl hydrocarbon receptor): Potency 4.7308 uM; AhR Potency (uM) 7.21552 uM
- ALOX12 (arachidonate 12-lipoxygenase, 12S type): IC50 1.9 uM
- ALOX15 (arachidonate 15-lipoxygenase): IC50 2.4 uM
- ALOX15B (arachidonate 15-lipoxygenase type B): IC50 28.0 uM
- ALOX5 (arachidonate 5-lipoxygenase): IC50 3.6 uM
- APLNR (apelin receptor)
- AR (androgen receptor): Potency 11.8832 uM
- ATAD5 (ATPase family AAA domain containing 5): Potency 2.31 uM; Potency 13.3332 uM; ATAD5 Potency (uM) 14.3968 uM
- CCR6 (C-C motif chemokine receptor 6)
- CXCR6 (C-X-C motif chemokine receptor 6)
- CYP19A1 (cytochrome P450 family 19 subfamily A member 1): Potency 11.8832 uM
- DRD3 (dopamine receptor D3)
- ESR1 (estrogen receptor 1): ER Potency (uM) 17.4422 uM; Potency 21.1317 uM
- GMNN (geminin DNA replication inhibitor): Potency 3.7586 uM; Potency 6.6838 uM
- HSP90AA1 (heat shock protein 90 alpha family class A member 1): AC50_uM 1.045 uM
- HSPB1 (heat shock protein family B (small) member 1): Ratio Potency (uM) 8.41202 uM
- HTT (huntingtin): Potency 8.9125 uM
- KCNQ1 (potassium voltage-gated channel subfamily Q member 1)
- NOD1 (nucleotide binding oligomerization domain containing 1)
- NOD2 (nucleotide binding oligomerization domain containing 2)
- NR3C1 (nuclear receptor subfamily 3 group C member 1)
- OPRK1 (opioid receptor kappa 1): IC50 4.56 uM
- PSMD14 (proteasome 26S subunit, non-ATPase 14)
- RBBP8 (RB binding protein 8, endonuclease)
- SIAE (sialic acid acetylesterase)
- SIX1 (SIX homeobox 1)
- SLC12A5 (solute carrier family 12 member 5)
- TDP1 (tyrosyl-DNA phosphodiesterase 1): Potency 2.5929 uM; Potency 2.9093 uM; Potency 8.1995 uM; Potency 18.3564 uM
- TNF (tumor necrosis factor)
- TP53 (tumor protein p53): Potency 2.371 uM; Potency 3.1623 uM; Ratio Potency (uM) 3.7578 uM
- VDR (vitamin D receptor)
